# gga-miR-7466-3p

Organism: Gallus gallus
Source: miRDB v6.0
Method: targets predicted by MirTarget, scored from 50 to 100; a score above 80 is most likely real

Predicted targets, score 80 to 90 (228):
SLC6A1, RPS6KB1, NECTIN3, COPS9, PLEKHD1, P2RX5, CADM2, TMED5, NCLN, BBTN1, NTNG1, MFSD6, DPH6, SREBF1, HIPK3, SETBP1, ASB10, CTDSPL2, ZC3H6, NIPAL4, SCN1A, MIOS, TTC21B, C2CD2, MFSD11,
PARD3B, UNCX, ATP13A5, SLC22A23, AADAC, SUB1, MACO1, TRAF6, DUSP27, PPP1R9A, CHGA, SLC25A36, CECR1, E2F5, TSHZ2, ARRDC3, LOC121106449, SLC1A7, AKAP11, GTPBP6, RBP7, ACOD1, FAM124A, MOSPD2, SLC7A10,
SLC16A1, FCHSD2, GJC2, PIK3R1, RNF111, CCR6, SMURF2, ZMYM4, MBNL3, MAK, PARD3, WDTC1, MAP4K4, CCK, COLEC12, BNC2, HIC2, RBM15, RSBN1L, EPHA7, PATZ1, NPL, TREMB1, KCNC1, ATP23,
AFDN, SLC35E1, ATP10B, SYN3, ABHD2, ESRP2, ARHGEF6, CAB39, XKR4, SIM1, BICD2, KNDC1, OSBPL5, BLMH, CCNI, CIT, GABRA5, UBFD1, DENND5A, DDX4, MED9, PACC1, TMEM33, EZH2, TFB2M,
RASSF3, SYNPO2, KAT6A, ANGPT2, CA8, TMEM62, RAB21, SLC1A3, ABHD18, PURG, LOC100857573, NUCB2, NCBP2, STXBP6, OAF, PHF12, MTMR6, NIPSNAP2, TCF20, AGFG1, KCND3, MANEA, LOC421108, ORC2, BCKDHB,
ATL1, C6orf89, BPTF, EIF4E, ZNF143, RFX7, TMX3, WDR48, CPEB4, HELZ2, LARP1, TAB2, TNRC6C, TLR7, HS1BP3, FGD5, KIAA2013, PELI3, RNF24, CARS, BRD3, LZIC, GPATCH2L, BROX, AIF1L,
ELAVL2, DCAF10, NCAM1, ATP2B1, DKK2, SKP2, UNC5D, TROVE2, RD3, LOC121106448, JAKMIP2, KIAA0319, RARS2, USE1, KLHL15, SLC24A2, RBM48, C5orf24, ALOX5AP, UBE2V1, FZD4, CLASP2, OPTN, NUFIP2, KCNB2,
LOC427240, EEF1A2, LOC423629, CDH9, NWD2, MYH9, WDR62, LRRTM1, GPR19, MEIKIN, PCCA, GABRR2, AKTIP, ZMAT4, TEAD1, EOMES, HACD1, RCBTB2, CDK6, NDUFA4, CNOT6L, SESN3, HAGH, TENM1, ASH1L,
EHMT1, FBLN2, RBMS3, CASP2, LINGO1, MAP1B, CCDC39, ANKDD1A, TRPS1, COL13A1, ETV6, USP33, BLOC1S5, IL1RL2, MPP7, SMC6, MYL3, CALCOCO2, TGFBR2, MEGF9, TMCC1, NFYA, VPS4B, NBN, RAB39A,
MPP6, SYNE3, STK26

Predicted targets, score 90 to 100 (130):
ABCG8, ADAMTS12, ADAMTS9, AMIGO2, ARHGAP6, ASCL4, AXIN2, BCL11A, BEND4, BMP7, CA4, CAMSAP2, CBX7, CCBE1, CCDC91, CD200R1B, CDCA7L, CDH10, CHD2, CLOCK, CNR1, COL15A1, COL8A2, CRBN, CREB1,
CUX1, DEPDC1B, DIP2B, DPY19L1, EDNRA, EIF2AK4, EIF4G3, ELFN2, EPS15, ERC1, ERG, ETS1, ETV1, F2RL2, FAM155A, FAM81A, FBXO41, FBXO8, FIGN, FLRT2, FREM2, G3BP1, GABBR2, GABRA4, GPD1L2,
GRIA4, GRIK3, GSK3A, HECW2, HOOK3, HOXA11, HS3ST3A1, IL1RAPL1, INO80C, INSYN2A, IPMK, KBTBD2, KCNK10, KLF12, LAMA4, LARGE1, LXN, MAFB, MAP9, MET, MPLKIP, NDST4, NEK6, NPC1, NPEPPS,
NR2C2, NR6A1, NRXN1, NUDT1, ONECUT2, PCDH7, PDPN, PEX5L, PHRF1, PKNOX2, PLAGL2, PLEKHB2, PLET1, PLOD2, PLXNA2, POMK, PTPN3, PTPN6, PXDN, RAB10, RAB39B, RELN, RNF169, RPP40, SLC10A7,
SLC12A2, SLC45A4, SLC6A12, SLC8A3, SP4, SPECC1, SPOCK3, STN1, STON2, SYT10, TBC1D22A, TFAP2B, TFDP1, TGFB2, TMEM196, TNPO1, TNS1, TOB2, TPPP, TRABD2A, TRIB2, VTCN1L, WDR33, WDR37, WNT11,
WWC3, XKR6, YTHDC1, ZBTB20, ZBTB41

Transcript models since retired from RefSeq, score 80 or more (212):
NM_204601, XM_001231540, XM_004935074, XM_004935336, XM_004935601, XM_004937311, XM_004937703, XM_004937706, XM_004937722, XM_004937723, XM_004937725, XM_004937731, XM_004937931, XM_004938065, XM_004938467, XM_004938794, XM_004939343, XM_004939658, XM_004941095, XM_004941096, XM_004944560, XM_004944723, XM_004944816, XM_004947772, XM_004947774,
XM_004948063, XM_015273238, XM_015273242, XM_015276011, XM_015276104, XM_015276182, XM_015276183, XM_015276421, XM_015276428, XM_015276512, XM_015276513, XM_015276514, XM_015276619, XM_015276955, XM_015277127, XM_015277199, XM_015277331, XM_015277800, XM_015277805, XM_015277811, XM_015277812, XM_015277815, XM_015277822, XM_015278017, XM_015278020,
XM_015278050, XM_015278051, XM_015278117, XM_015278173, XM_015278174, XM_015278175, XM_015278176, XM_015278177, XM_015278178, XM_015278179, XM_015278191, XM_015278196, XM_015278245, XM_015278246, XM_015278247, XM_015278248, XM_015278249, XM_015278253, XM_015278254, XM_015278255, XM_015278653, XM_015278922, XM_015279699, XM_015279833, XM_015280086,
XM_015280203, XM_015280494, XM_015280736, XM_015281443, XM_015281755, XM_015281844, XM_015281845, XM_015281846, XM_015281867, XM_015282211, XM_015282541, XM_015282543, XM_015282763, XM_015283042, XM_015283835, XM_015283865, XM_015283870, XM_015284275, XM_015284526, XM_015284635, XM_015284730, XM_015285396, XM_015285434, XM_015285552, XM_015285640,
XM_015285679, XM_015285680, XM_015285681, XM_015286585, XM_015286694, XM_015286718, XM_015286758, XM_015286786, XM_015286793, XM_015286800, XM_015286905, XM_015287200, XM_015287202, XM_015287207, XM_015287282, XM_015287339, XM_015287588, XM_015287980, XM_015288333, XM_015288338, XM_015288343, XM_015288721, XM_015288794, XM_015288799, XM_015288805,
XM_015288813, XM_015288992, XM_015289356, XM_015289358, XM_015289420, XM_015289489, XM_015290354, XM_015290375, XM_015290670, XM_015291112, XM_015291472, XM_015291475, XM_015291476, XM_015291477, XM_015291478, XM_015291479, XM_015291480, XM_015291481, XM_015291482, XM_015291483, XM_015291484, XM_015291591, XM_015291850, XM_015292114, XM_015292115,
XM_015292214, XM_015292358, XM_015292359, XM_015292472, XM_015292523, XM_015292524, XM_015292954, XM_015293158, XM_015293204, XM_015293213, XM_015293915, XM_015294033, XM_015294047, XM_015294193, XM_015294195, XM_015294199, XM_015294259, XM_015294493, XM_015294575, XM_015294576, XM_015295006, XM_015295007, XM_015295008, XM_015295009, XM_015295010,
XM_015295011, XM_015295291, XM_015295632, XM_015295634, XM_015295638, XM_015295639, XM_015296206, XM_015296207, XM_015296208, XM_015296314, XM_015296458, XM_015297468, XM_015297806, XM_015297933, XM_015297934, XM_015297936, XM_015298875, XM_015298876, XM_015298877, XM_015298878, XM_015300252, XM_015300256, XM_015300776, XM_015300937, XM_015302242,
XM_415100, XM_416915, XM_417236, XM_417330, XM_417344, XM_417506, XM_418948, XM_420039, XM_421181, XM_424482, XM_425806, XM_426211
